GO term: aerobic respiration
Species: Drosophila melanogaster
Database: Gene Ontology annotations
Description: The enzymatic release of energy from inorganic and organic compounds (especially carbohydrates and fats) which requires oxygen as the terminal electron acceptor.
Identifier: GO:0009060
Parent terms: is a cellular respiration
Child terms with annotated genes: pyruvate decarboxylation to acetyl-CoA (8); glycolytic process (28); tricarboxylic acid cycle (37); oxidative phosphorylation (108); aerobic electron transport chain (97)
Aspect: biological process
Evidence codes: IBA biological aspect of ancestor; IEA electronic annotation; ISS sequence or structural similarity

Genes annotated directly (4):
- COX6AL (Cytochrome c oxidase subunit 6A-like): involved in, ISS
- mt:CoI (mitochondrial Cytochrome c oxidase subunit I): involved in, IEA; IBA
- muc (midline uncoordinated): involved in, IEA
- ox (oxen): involved in, IEA

Genes annotated directly: involved in, IBA (6):
mt:ND1 mt:ND4 ND-20 ND-20L SdhB SdhBL

Further genes annotated to more specific terms (161):
Pgm1, sun, COX5A, UQCR-Q, ND-19, CG7755, mt:ND2, ND-MLRQ, COX7C, ATPsynG, ND-42, Pgi, Fum2, levy, CG9961, NdufV3, ND-B22, Dld, ND-AGGG, UQCR-6.4L, COX6CL, CG3483, ND-B17.2, Ldh, ND-B14.5A,
mt:ND3, COX7AL2, Ogdh, Pdha, Gpdh1, ND-PDSW, ND-24, CG3626, CG6650, CG33791, CG13334, ND-B8, ND-51L2, CG2964, UQCR-C2, ND-B14.5B, Cyt-c1, Pglym87, Idh3b, COX6B, ATPsynbetaL, ND-49L, ND-MNLL, Pdhb, Pglym78,
Hex-C, ATPsynF, CG12229, Gapdh2, mAcon1, Fum4, Pgk, ND-49, Scsalpha1, SdhCL, RFeSP, mt:ATPase8, COX7CL, ND-B16.6, ATPsynepsilonL, CG14740, ATPsynbeta, ScsbetaG, CG7362, ND-39, CG32026, COX6AL2, UQCR-6.4, UQCR-C1, Idh3a,
CG10748, ND-SGDH, COX7A, mAcon2, Cyt-c-p, cype, ND-B14.5AL, ND-51L1, ND-15, SdhA, ND-ASHI, ND-51, NdufA3, SdhC, PyK, ND-18, COX4L, COX5BL, ND-B17, Pdk, Idh, Hex-t2, ND-B14, ND-30, CG12895,
ND-B12, SdhAL, ND-B18, COX7AL, DJ-1alpha, ND-75, SdhD, COX4, CG14757, ScsbetaA, CG1544, mt:ND5, ND-23, UQCR-11L, Hex-A, Cyt-c-d, Gapdh1, Ald1, ATPsynGL, COX8, Tpi, ND-B14.7, COX7B, mt:CoII, Idh3g,
CG5214, ND-ACP, ATPsynE, mt:CoIII, Mdh2, ND-MWFE, Fum1, UQCR-14L, Pfk, ND-13B, NP15.6, Mdh1, Pdp, mt:Cyt-b, Scsalpha2, CG10749, Eno, Cyt-c1L, UQCR-11, mt:ND6, CG11249, ND-B15, ND-24L, mt:ND4L, CG7024,
ATPsynO, UQCR-14, COX5B, CG40472, kdn, CG7059, CG9010, Ald2, Fum3, ND-13A, CG7069
